Organism: Homo sapiens
Source: MSigDB 2026.2.Hs, KEGG legacy pathways

Members (26):
ABO B3GALT1 B3GALT2 B3GALT5 B3GNT2 B3GNT3 B3GNT4 B3GNT5 B4GALT1 B4GALT2 B4GALT3 B4GALT4 B4GAT1 FUT1 FUT2 FUT3 FUT4 FUT5 FUT6 FUT7 FUT9 GCNT2 ST3GAL3 ST3GAL4 ST3GAL6
ST8SIA1

Gene set: KEGG_GLYCOSPHINGOLIPID_BIOSYNTHESIS_LACTO_AND_NEOLACTO_SERIES
Glycosphingolipid biosynthesis - lacto and neolacto series
Exact source: hsa00601
